Organism: Homo sapiens
Source: miEAA, NPInter precursor

microRNAs (1):
hsa-mir-196a-2

microRNA set: NONHSAG053158
